Organism: Homo sapiens
Source: GenCC gene-disease validity submissions

Genes (1):
- DPH1 (diphthamide biosynthesis 1): moderate (autosomal recessive, Ambry Genetics); supportive (autosomal recessive, Orphanet) PMID:26220823

Disease: craniofacial dysplasia-short stature-ectodermal anomalies-intellectual disability syndrome
Identifier: MONDO:0014824
